Organism: Mus musculus (genes given as human orthologs)
Source: Harmonizome dataset MPO Gene-Phenotype Associations
Set type: phenotype
Association: gene-phenotype associations from phenotyping studies of knockout mice
Measurement: association by various assays depending on phenotype

Genes (7):
- CYS1 (cystin 1)
- MKS1 (MKS transition zone complex subunit 1)
- PKD1 (polycystin 1, transient receptor potential channel interacting)
- PKD2 (polycystin 2, transient receptor potential cation channel)
- PKHD1 (PKHD1 ciliary IPT domain containing fibrocystin/polyductin)
- VTI1B (vesicle transport through interaction with t-SNAREs 1B)
- XYLT2 (xylosyltransferase 2)

Gene set: liver cysts
Link: http://www.informatics.jax.org/searches/Phat.cgi?id=MP:0003327
